Gene list: Horsepox virus HSPV041 (Hypothetical protein)
Species: Homo sapiens
Database: Enrichr library Virus-Host PPI P-HIPSTer 2020
Set type: human proteins that interact, or are predicted to interact, with a virus or viral protein
Resource: http://phipster.org/

Genes (40):
APP, BAD, BAG3, BAK1, BBC3, BCL2L1, BRCA1, COPB1, DYNC1H1, EP300, EZR, GRB2, H2BC21, H4C1, HSPA4, HSPA5, HSPA8, MSN, PSMD4, RAD23B, RB1, RBL1, RBL2, SFN, SIRT1,
SMAD3, SQSTM1, SRC, STAT1, STAT3, UBC, UBD, VARS1, XPO5, YWHAB, YWHAE, YWHAG, YWHAH, YWHAQ, YWHAZ
